Organism: Saccharomyces cerevisiae S288C
Source: Alliance of Genome Resources disease annotations
Evidence codes: IEA electronic annotation

Associated genes (1):
- PXA1 (ATP-binding cassette long-chain fatty acid transporter PXA1): implicated via orthology, IEA based on ABCD3 (Hsa), Abcd3 (Mmu)

Disease: congenital bile acid synthesis defect 5
A congenital bile acid synthesis defect characterized by hepatomegaly, liver fibrosis and failure, splenomegaly, and elevated plasma levels of bile acid intermediates that has material basis in homozygous mutation in the ABCD3 gene on chromosome 1p21.
Identifier: DOID:0111066
Synonyms: ABCD3-RELATED CONDITION; CBAS5
Parent terms: is a congenital bile acid synthesis defect
